Organism: Mus musculus
Source: Alliance of Genome Resources disease annotations
Evidence codes: IEA electronic annotation

Associated genes (1):
- Ano3 (anoctamin 3): implicated via orthology, IEA based on ANO3 (Hsa)

Disease: dystonia 24
A focal dystonia that is characterized by focal dystonia affecting the neck, laryngeal muscles, and muscles of the upper limbs, and has material basis in autosomal dominant inheritance of heterozygous mutation in the anoctamin 3 (ANO3) gene on chromosome 11p14.
Identifier: DOID:0090052
Synonyms: ANO3-RELATED DISORDER; DYT24
Parent terms: is a autosomal dominant disease; is a focal dystonia
